Relations of Homo sapiens POU2F2 in curated interaction databases, through Pathway Commons

POU2F2 interacts with AQP3 (BioGRID) [PMID 33961781]; AR (BioGRID) [PMID 10480874]; ARHGAP24 (BioGRID) [PMID 36168627]; CYRIB (BioGRID) [PMID 33961781]; DDX39A (BioGRID) [PMID 32393512]; ESR1 (BioGRID) [PMID 10480874]; FOXC2 (IntAct/BioGRID) [PMID 25609649]; FOXJ2 (IntAct/BioGRID) [PMID 25609649]; FOXS1 (IntAct/BioGRID) [PMID 25609649]; GAPDH (BioGRID) [PMID 12887926]; HMGA1 (BioGRID) [PMID 9823775]; HMGB2 (BioGRID/HPRD) [PMID 7720710]; IFNA10 (IntAct) [PMID 33179750]; IFNA21 (IntAct) [PMID 33179750]; IFNA4 (IntAct) [PMID 33179750]; IL25 (IntAct) [PMID 33179750]; MNAT1 (BioGRID/HPRD) [PMID 9368058]; MSX2 (IntAct/BioGRID) [PMID 32296183]; NR2F1 (BioGRID) [PMID 8622679]; NR3C1 (BioGRID/HPRD) [PMID 9584182, 10480874, 10490647]; PGR (BioGRID) [PMID 10480874]; POU2AF1 (IntAct/HPRD) [PMID 9819426, 20211142]; RXRA (BioGRID) [PMID 10383413]; TBP (DIP/BioGRID/HPRD) [PMID 8202368]; TEAD2 (IntAct/BioGRID) [PMID 25609649].
POU2F2 interacts with TLE4 (BioGRID) [PMID 16103132]; TMEM108 (IntAct/BioGRID) [PMID 28514442, 33961781]; TXNRD1 (BioGRID) [PMID 10383413]; XRCC6 (BioGRID/HPRD) [PMID 11279128].
POU2F2 is in a complex with NFKB1 (CORUM) [PMID 14707079]; POU2F1 (CORUM) [PMID 14707079]; RELA (CORUM) [PMID 14707079]; TLE4 (CORUM) [PMID 16103132]; YY1 (CORUM) [PMID 14707079].